Organism: Homo sapiens
Source: Harmonizome dataset InterPro Predicted Protein Domain Annotations
Set type: protein domain
Association: protein-protein domain associations by sequence similarity to domain signatures
Measurement: association by computational motif search

Genes (8):
BCKDHB DHTKD1 OGDH OGDHL PDHB TKT TKTL1 TKTL2

Gene set: Transketolase-like, pyrimidine-binding domain
Link: https://www.ebi.ac.uk/interpro/entry/IPR005475
